# adermatoglyphia

Organism: Homo sapiens
Source: Rat Genome Database disease ontology annotations
Evidence codes: EXP inferred from experiment; IAGP association of genotype and phenotype

A skin disease characterized by lack of epidermal ridges on the fingers, toes, palms and soles that has material basis in heterozygous mutation in the SMARCAD1 gene on chromosome 4q22.3.

Genes annotated directly (1):
- SMARCAD1 (SNF2 related chromatin remodeling ATPase with DExD box 1): EXP from CTD; IAGP from ClinVar; IAGP from OMIM; 1 more

Identifier: DOID:0111357
Synonyms: absence of fingerprints; ADERM; ADG; congenital absence of fingerprints; immigration delay disease; isolated congenital adermatoglyphia
Parent terms: is a autosomal dominant disease; is a Genetic Skin Diseases
